oxidoreductase activity, acting on nad(p)h, heme protein as acceptor
Homo sapiens, Harmonizome dataset GO Molecular Function Annotations

Catalysis of an oxidation-reduction (redox) reaction in which NADH or NADPH acts as a hydrogen or electron donor and reduces a heme protein. (Gene Ontology, GO_0016653)

Link: http://amigo.geneontology.org/amigo/term/GO:0016653
Set type: molecular function
Association: gene-molecular function associations from curated gene annotations
Measurement: association by literature curation

Genes (12):
CYB5R1 CYB5R2 CYB5R3 CYB5R4 CYB5R5 MTRR NDOR1 NOS1 NOS2 NOS3 NQO1 POR
